Organism: Homo sapiens
Source: Alliance of Genome Resources disease annotations
Evidence codes: IAGP association of genotype and phenotype

Associated genes (1):
- CAMK2B (calcium/calmodulin dependent protein kinase II beta): implicated, IAGP

Disease: autosomal dominant intellectual developmental disorder 54
An autosomal dominant intellectual developmental disorder that has material basis in heterozygous mutation in the CAMK2B gene on chromosome 7p13.
Identifier: DOID:0080230
Synonyms: autosomal dominant mental retardation 54; CAMK2B-RELATED CONDITION; INTELLECTUAL DISABILITY, AUTOSOMAL DOMINANT 54; MRD54
Parent terms: is a autosomal dominant intellectual developmental disorder
